microRNA set: C2cd2
Species: Mus musculus
Database: miEAA, miRTarBase mature

microRNAs (1):
mmu-miR-223-3p
